Relations of Homo sapiens RRAGB in MSigDB transcription factor motif sets, through Pathway Commons

RRAGB has its expression controlled by ARNT; ATP12A; LEF1; MAX; MYC.